# PRKCZ (protein kinase C zeta)

Organism: Homo sapiens
Source: KEA3, ARCHS4.coexp library
Content: genes co-expressed with the kinase across public RNA-seq samples

Co-expressed genes (300):
CACNG3 CASKIN1 SEPTIN5 B4GAT1 KCNC3 TOM1L2 NRXN2 NAPB PLEKHB1 CHD5 TMEM151B RTN3 CLSTN3 SLC25A23 CBX7 TAFA5 TEF PRKCG KIFC2 AK5 CPLX2 B3GAT1 DLG4 CRTC1 SLC17A7
NGEF ATP6V0E2 ATP9A SV2A HAPLN2 RBFOX1 CNTNAP1 KIF1A ATP1A3 IQSEC3 ARHGDIG ATP2B3 MPPED1 MTURN RUNDC3A SBF1 CAMK2N1 OLFM1 DMTN PNMA8B CAMK2A HPCA KIF5A HCN2 SYNGR1
ZER1 TMOD2 RAB3A LRTM2 PAQR6 CPLX1 RASGRF1 DCTN1 ADAM11 SMIM10L2A ENO2 CDH22 DOCK3 PREPL PHF24 RAB11FIP4 LY6H UNC13A MAPK8IP3 TOLLIP RAPGEF5 MAG ADORA1 SPTAN1 ABR
CALM1 ANKRD24 KCNA2 GABBR1 IGSF8 NMNAT2 PDE2A ACAP3 DAB2IP PHYHIP STX1B LMTK3 GABARAPL1 FAIM2 PRRT1 NXPH3 ASPNAT CAMTA2 ADGRL1 AGAP2 NDRG4 CAMKV SLC22A17 MINK1 YWHAG
SHANK1 CAMKK1 MAP1A KCNQ2 TTBK1 GPR162 PPFIA3 CHST1 GABRA6 KCNS1 EEF1A2 SYP KCNH3 GIT1 CEP170B CAMKK2 UNC5A DIRAS1 SULT4A1 GRIN2C SEPTIN8 MAPRE3 CEND1 CBLN3 ABHD8
KNDC1 LGI3 CACNG7 NCDN ABCA2 SPTBN2 SNCB HDAC11 TMEM151A SYT7 NSMF RBFOX3 STX1A RIMS4 KCNJ4 ADGRB1 SLC8A2 ASPHD1 JPH4 MAP3K10 DNAJB2 PDXP SNPH CALM3 BRSK2
NPTXR ARHGEF4 NYAP1 SLC6A17 CA11 CDK5R2 ARNT2 DNM1 MAPK8IP2 SOWAHA PALM THRA STMN3 SCAMP5 SPTBN4 PNMA3 PPP2R5B REEP2 PKD1 CHRM1 GALNT9 BCL2L2 JPH3 STXBP1 SLC12A5
GAS7 PDZD4 MOBP CABP1 DLGAP1 BSN FBXO41 PIANP PITPNM3 GDI1 PNCK RNF112 ATP13A2 CADM3 PPP3R1 DGKZ NDRG2 PRKAR1B SEPTIN4 MGAT3 APBB1 ARHGEF25 RPH3A HAPLN4 SCN2B
NRGN LRRC4B ELFN2 TPPP OPCML GABRD PPP2R2C VAMP2 GRM4 NSG2 CDK18 DIRAS2 CLSTN1 LMTK1 TMEM130 SCN1B PIP5K1C TMEM59L PPFIA4 PSD3 GRIN1 NPTX1 HRH3 GNAO1 SYN1
HPCAL4 DLGAP3 KBTBD11 KIF3C SLC25A22 KLC2 RUSC2 KCTD2 APLP1 KCNT1 MTSS2 SH3GL2 ADGRB2 SV2B FAM219A MAPT KCNJ9 ITPK1 TUBB4A ATP6V0A1 NCS1 DUSP8 ARF3 MAPK8IP1 KIAA0513
PRRT2 EVI5L RAB6B AGAP1 ZNF365 MGAT5B CLIP3 ATP2B2 SLC6A1 SYN2 FAM131B PTPN5 RAPGEF4 SEPTIN3 SEZ6L2 SNAP25 PACSIN1 IDS PRR35 DNAJC6 PSD APBA1 FAM163B NSF SCN4B
NRSN2 RAP1GAP SPOCK2 FBXO2 EPB41L1 CDK5R1 MCF2L SNAP91 IQSEC2 CAMK2B SRCIN1 ADCY1 LYNX1 FBXL16 RTN1 FBXO44 CELF3 ATN1 MBP BRSK1 KCNC1 PI4KA CALY RIMS3 DDN
